Organism: Homo sapiens
Source: DisGeNET, all sources
Class: Disease or Syndrome

Score 0.3 or more (8):
- RBP4 (retinol binding protein 4)
- SHH (sonic hedgehog signaling molecule)
- GDF3 (growth differentiation factor 3)
- ABCB6 (ATP binding cassette subfamily B member 6 (LAN blood group))
- TENM3 (teneurin transmembrane protein 3)
- STRA6 (signaling receptor and transporter of retinol STRA6)
- VSX2 (visual system homeobox 2)
- GDF6 (growth differentiation factor 6)

Disease: Microphthalmia associated with colobomatous cyst
UMLS: C2931501
